Organism: Mus musculus
Source: miEAA, miRPathDB GO Cellular component mature

microRNAs (1):
mmu-miR-653-5p

microRNA set: outer membrane
